# alcohol use disorder

Organism: Homo sapiens
Source: Alliance of Genome Resources disease annotations
Evidence codes: IAGP association of genotype and phenotype; IDA direct assay; IEA electronic annotation; IEP expression pattern; IGI genetic interaction

A substance abuse that involves the recurring use of alcoholic beverages despite negative consequences.

Associated genes (339):
- ATP1A2: implicated via orthology, IEA based on eat-6 (Cel)
- MAP4K1: implicated via orthology, IEA based on hppy (Dme)
- CARTPT: implicated, IAGP PMID:20362026
- UNC13C: implicated via orthology, IEA based on unc-13 (Dme)
- HTR2A: marker via orthology, IEA based on Htr2a (Rno)
- CLIC5: implicated via orthology, IEA based on exc-4 (Cel)
- CALB1: marker via orthology, IEA based on Calb1 (Rno)
- UNC79: implicated via orthology, IEA based on unc-79 (Cel)
- OPRM1: implicated, IAGP PMID:32772383; IAGP PMID:21039637
- CHRNA4: implicated via orthology, IEA based on unc-63 (Cel)
- BRD9: implicated via orthology, IEA based on swsn-9 (Cel)
- DRD3: implicated via orthology, IEA based on Dop2R (Dme)
- GRIA1: marker via orthology, IEA based on Gria1 (Rno)
- FADS3: implicated via orthology, IEA based on fat-3 (Cel), fat-4 (Cel)
- DPF3: implicated via orthology, IEA based on dpff-1 (Cel)
- SLC1A2: marker via orthology, IEA based on Slc1a2 (Rno)
- GSTP1: implicated, IAGP PMID:31886888
- IL1B: marker via orthology, IEA based on Il1b (Rno)
- GPR21: implicated via orthology, IEA based on DopEcR (Dme)
- AKT3: implicated via orthology, IEA based on Akt (Dme)
- SIRT1: implicated via orthology, IEA based on Sirt1 (Dme), sir-2.1 (Cel)
- IL10: marker via orthology, IEA based on Il10 (Rno)
- KDM5A: implicated via orthology, IEA based on Kdm5 (Dme)
- TNF: marker via orthology, IEA based on Tnf (Rno)
- NR3C1: implicated via orthology, IEA based on Nr3c1 (Rno)
- ATP1A3: implicated via orthology, IEA based on eat-6 (Cel)
- OPRD1: implicated, IAGP PMID:24533225 | marker via orthology, IEA based on Oprd1 (Rno)
- KDM5C (lysine demethylase 5C): implicated via orthology, IEA based on Kdm5 (Dme)
- PRKCG (protein kinase C gamma): implicated via orthology, IEA based on Pkc53E (Dme), inaC (Dme)
- VIP: implicated, IAGP PMID:20554694
- GAL: marker via orthology, IEA based on Gal (Rno)
- SHMT1: implicated via orthology, IEA based on Shmt (Dme)
- CREBBP: implicated via orthology, IEA based on nej (Dme) | marker via orthology, IEA based on Crebbp (Rno)
- DPF2: implicated via orthology, IEA based on dpff-1 (Cel)
- TLR9: marker, IEP PMID:34415075
- PPARA: marker via orthology, IEA based on Ppara (Rno)
- KCNJ6: implicated, IAGP PMID:21307845
- HTR1A: implicated via orthology, IEA based on Htr1a (Rno)
- PER2: marker via orthology, IEA based on Per2 (Rno)
- GDNF: implicated via orthology, IEA based on Gdnf (Rno) | marker, IEP PMID:25623403
- ACTL6A: implicated via orthology, IEA based on swsn-6 (Cel)
- DDX17: implicated via orthology, IEA based on Rm62 (Dme)
- HOMER2: implicated via orthology, IEA based on homer (Dme)
- IL6: marker via orthology, IEA based on Il6 (Rno) | marker, IEP PMID:26208141
- SSH3: implicated via orthology, IEA based on ssh (Dme)
- SMARCA4: implicated via orthology, IEA based on swsn-4 (Cel)
- PRAF2: implicated via orthology, IEA based on Jwa (Dme)
- KDM4F: implicated via orthology, IEA based on Kdm4B (Dme)
- ERBB4: implicated via orthology, IEA based on Egfr (Dme)
- PRKACB: implicated via orthology, IEA based on Pka-C1 (Dme)
- NTF3: marker, IEP PMID:30277635 | marker via orthology, IEA based on Ntf3 (Rno)
- SMARCD2: implicated via orthology, IEA based on ham-3 (Cel), swsn-2.2 (Cel)
- ERCC1: marker via orthology, IEA based on Ercc1 (Rno)
- SLC6A4: implicated, IDA PMID:20838391
- MAOA: implicated, IAGP PMID:15900229
- RAB3B (RAB3B, member RAS oncogene family): implicated via orthology, IEA based on rab-3 (Cel)
- VWF: marker via orthology, IEA based on Vwf (Rno)
- NOTCH1: implicated via orthology, IEA based on N (Dme)
- PSD: implicated via orthology, IEA based on Efa6 (Dme)
- MADD: implicated via orthology, IEA based on aex-3 (Cel)
- RYR1 (ryanodine receptor 1): implicated via orthology, IEA based on RyR (Dme)
- OXTR: implicated, IAGP PMID:27716573; IDA PMID:35146961
- GRIA2: marker via orthology, IEA based on Gria2 (Rno)
- GRK1: implicated via orthology, IEA based on Gprk2 (Dme)
- APC2: marker, IEP PMID:31239533
- ADH5: implicated via orthology, IEA based on Adh5 (Rno)
- NCAM1: marker via orthology, IEA based on Ncam1 (Rno)
- AIF1: marker via orthology, IEA based on Aif1 (Rno)
- GRK6: implicated via orthology, IEA based on Gprk2 (Dme)
- NCSTN: marker via orthology, IEA based on Ncstn (Rno)
- HTR7: implicated, IAGP PMID:21184583
- BBS1: implicated via orthology, IEA based on bbs-1 (Cel)
- ALDH2: implicated, IAGP PMID:10780266
- NPY4R2: implicated via orthology, IEA based on NPFR (Dme)
- DRD1: implicated via orthology, IEA based on Dop1R1 (Dme)
- ARID2: implicated via orthology, IEA based on swsn-7 (Cel)
- ABCA1 (ATP binding cassette subfamily A member 1): marker via orthology, IEA based on Abca1 (Rno)
- CRH: marker via orthology, IEA based on Crh (Rno)
- NPY4R: implicated via orthology, IEA based on NPFR (Dme)
- ACTG2: marker via orthology, IEA based on Actg2 (Rno)
- TPH2: marker via orthology, IEA based on Tph2 (Rno) | implicated via orthology, IEA based on tph-1 (Cel) | implicated, IAGP PMID:24491795 | marker, IEP PMID:24942188
- POMC: marker via orthology, IEA based on Pomc (Rno)
- KDM4C: implicated via orthology, IEA based on Kdm4B (Dme)
- LRP1: marker via orthology, IEA based on Lrp1 (Rno)
- CASP9 (caspase 9): marker via orthology, IEA based on Casp9 (Rno)
- PRKCE: implicated via orthology, IEA based on Pkc98E (Dme)
- NDUFS2: implicated via orthology, IEA based on gas-1 (Cel)
- MMP2: marker via orthology, IEA based on Mmp2 (Rno)
- FDFT1: marker via orthology, IEA based on Fdft1 (Rno)
- PNOC: implicated via orthology, IEA based on Pnoc (Rno)
- ERBB3: implicated via orthology, IEA based on Egfr (Dme)
- DRD2: implicated via orthology, IEA based on Dop2R (Dme)
- OPRK1 (opioid receptor kappa 1): implicated, IAGP PMID:37177778; IAGP PMID:31004399 | marker via orthology, IEA based on Oprk1 (Rno)
- RAC2: implicated via orthology, IEA based on Rac1 (Dme)
- SREBF1: implicated via orthology, IEA based on sbp-1 (Cel)
- KDM4D: implicated via orthology, IEA based on Kdm4B (Dme)
- CLIC3: implicated via orthology, IEA based on exc-4 (Cel)
- CRHR1: implicated, IGI PMID:21810631
- JMJD7: implicated via orthology, IEA based on JMJD7 (Dme)
- BRD7: implicated via orthology, IEA based on swsn-9 (Cel)
- ST3GAL2: marker via orthology, IEA based on St3gal2 (Rno)
- JMJD1C: implicated via orthology, IEA based on Kdm3 (Dme)
- BACE1: marker via orthology, IEA based on Bace1 (Rno)
- NOTCH2NLB: implicated via orthology, IEA based on N (Dme)
- GRIN1 (glutamate ionotropic receptor NMDA type subunit 1): implicated, IAGP PMID:14573320
- KDM5D: implicated via orthology, IEA based on Kdm5 (Dme)
- GRIN2B: marker via orthology, IEA based on Grin2b (Rno) | implicated, IAGP PMID:14573320; IAGP PMID:16911840
- STXBP2: implicated via orthology, IEA based on unc-18 (Cel)
- AKT2: implicated via orthology, IEA based on Akt (Dme)
- ADRA1D: implicated via orthology, IEA based on dop-4 (Cel)
- ARF6: implicated via orthology, IEA based on Arf6 (Dme)
- GRK7: implicated via orthology, IEA based on Gprk2 (Dme)
- CNR1: marker via orthology, IEA based on Cnr1 (Rno)
- CREB1: marker via orthology, IEA based on Creb1 (Rno) | implicated via orthology, IEA based on Creb1 (Rno); IEA based on Creb1 (Rno), CrebB (Dme)
- MAPK10 (mitogen-activated protein kinase 10): implicated via orthology, IEA based on jnk-1 (Cel)
- KDM6A: implicated via orthology, IEA based on Utx (Dme)
- SLC32A1: implicated via orthology, IEA based on unc-47 (Cel)
- AKT1: implicated via orthology, IEA based on Akt (Dme)
- RHBDL1: implicated via orthology, IEA based on rho (Dme)
- CLIC6: implicated via orthology, IEA based on exc-4 (Cel), exl-1 (Cel)
- HTR2C: implicated via orthology, IEA based on Htr2c (Rno)
- PRKCH: implicated via orthology, IEA based on Pkc98E (Dme)
- CNR2: marker via orthology, IEA based on Cnr2 (Rno)
- PER3: marker via orthology, IEA based on Per3 (Rno)
- KDM3B (lysine demethylase 3B): implicated via orthology, IEA based on Kdm3 (Dme)
- ARID1A: implicated via orthology, IEA based on let-526 (Cel)
- HDAC2: implicated via orthology, IEA based on Hdac2 (Rno)
- PDPK2P: implicated via orthology, IEA based on Pdk1 (Dme)
- KCNU1: implicated via orthology, IEA based on slo (Dme), slo-1 (Cel)
- DBH: implicated via orthology, IEA based on Tbh (Dme) | implicated, IAGP PMID:16252068
- ERBB2: implicated via orthology, IEA based on Egfr (Dme)
- ADCY1: implicated via orthology, IEA based on Adcy1 (Dme)
- CTSL: implicated via orthology, IEA based on CtsL1 (Dme)
- GFAP: marker via orthology, IEA based on Gfap (Rno)
- PRKACG: implicated via orthology, IEA based on Pka-C1 (Dme)
- NR3C2 (nuclear receptor subfamily 3 group C member 2): implicated via orthology, IEA based on Nr3c2 (Rno)
- HR: implicated via orthology, IEA based on Kdm3 (Dme)
- PSD3: implicated via orthology, IEA based on Efa6 (Dme)
- TLR2: marker via orthology, IEA based on Tlr2 (Rno) | marker, IEP PMID:26208141; IEP PMID:27256567; IEP PMID:34415075
- CASP3 (caspase 3): marker via orthology, IEA based on Casp3 (Rno)
- CAST: marker via orthology, IEA based on Cast (Rno)
- PSPH: implicated via orthology, IEA based on aay (Dme)
- CHRNA6: implicated, IAGP PMID:19698703
- PENK (proenkephalin): marker via orthology, IEA based on Penk (Rno)
- DRD4: implicated, IAGP PMID:26307243; IAGP PMID:25640830
- SYP: marker via orthology, IEA based on Syp (Rno)
- HNF4G (hepatocyte nuclear factor 4 gamma): implicated via orthology, IEA based on nhr-49 (Cel)
- UNC13A: implicated via orthology, IEA based on unc-13 (Dme)
- ATP1A1: implicated via orthology, IEA based on eat-6 (Cel)
- BDNF: marker, IEP PMID:30277635 | marker via orthology, IEA based on Bdnf (Rno)
- CLIC4: implicated via orthology, IEA based on exc-4 (Cel), exl-1 (Cel)
- ANKK1: implicated, IAGP PMID:21936764; IGI PMID:32889058
- CLIC1: implicated via orthology, IEA based on exc-4 (Cel)
- ATP1A4: implicated via orthology, IEA based on eat-6 (Cel)
- PPP1R3B: implicated via orthology, IEA based on Gbs-70E (Dme)
- ST6GALNAC2: marker via orthology, IEA based on St6galnac2 (Rno)
- GABRB3 (gamma-aminobutyric acid type A receptor subunit beta3): implicated, IAGP PMID:9858031
- MAPK1: marker via orthology, IEA based on Mapk1 (Rno)
- TLR6: marker, IEP PMID:34415075
- CASP8: marker via orthology, IEA based on Casp8 (Rno)
- KCNN2: marker via orthology, IEA based on Kcnn2 (Rno)
- MAPK8: implicated via orthology, IEA based on Mapk8 (Rno), jnk-1 (Cel)
- SHMT2: implicated via orthology, IEA based on Shmt (Dme)
- HTR1B: implicated, IAGP PMID:28923721; IAGP PMID:30774345
- PSD2: implicated via orthology, IEA based on Efa6 (Dme)
- TLR3: marker, IEP PMID:34415075
- OPRL1 (opioid related nociceptin receptor 1): implicated via orthology, IEA based on Oprl1 (Rno)
- MAPK9 (mitogen-activated protein kinase 9): implicated via orthology, IEA based on jnk-1 (Cel)
- ANGPTL7: implicated via orthology, IEA based on sca (Dme)
- CFL2: implicated via orthology, IEA based on tsr (Dme)
- PIK3CB: implicated via orthology, IEA based on Pi3K92E (Dme)
- CTSV: implicated via orthology, IEA based on CtsL1 (Dme)
- GRIN2A: marker via orthology, IEA based on Grin2a (Rno)
- CFL1: implicated via orthology, IEA based on tsr (Dme)
- NPY5R: marker via orthology, IEA based on Npy5r (Rno) | implicated via orthology, IEA based on NPFR (Dme)
- TLR5: marker, IEP PMID:34415075
- DCX: marker via orthology, IEA based on Dcx (Rno)
- GFI1: implicated via orthology, IEA based on pag-3 (Cel)
- KDM6B: implicated via orthology, IEA based on Utx (Dme)
- FADS1: implicated via orthology, IEA based on fat-3 (Cel), fat-4 (Cel)
- NOTCH2: implicated via orthology, IEA based on N (Dme)
- RAB3A: implicated via orthology, IEA based on rab-3 (Cel)
- ACADS: implicated, IAGP PMID:20554694
- DAGLB: marker via orthology, IEA based on Daglb (Rno)
- CTBP1: implicated via orthology, IEA based on ctbp-1 (Cel)
- MAP4K3: implicated via orthology, IEA based on hppy (Dme)
- SPI1: marker via orthology, IEA based on Spi1 (Rno)
- XRCC5: implicated via orthology, IEA based on Ku80 (Dme)
- CHRNA2 (cholinergic receptor nicotinic alpha 2 subunit): implicated via orthology, IEA based on unc-63 (Cel)
- TIMELESS: implicated, IAGP PMID:20554694
- SSH2: implicated via orthology, IEA based on ssh (Dme)
- PRKCA (protein kinase C alpha): implicated via orthology, IEA based on Pkc53E (Dme), inaC (Dme)
- FDPS: marker via orthology, IEA based on Fdps (Rno)
- PER1 (period circadian regulator 1): marker via orthology, IEA based on Per1 (Rno)
- PPP1R3C: implicated via orthology, IEA based on Gbs-70E (Dme)
- SMARCA2: implicated via orthology, IEA based on swsn-4 (Cel)
- UTY: implicated via orthology, IEA based on Utx (Dme)
- SMARCD3 (SWI/SNF related BAF chromatin remodeling complex subunit D3): implicated via orthology, IEA based on ham-3 (Cel), swsn-2.2 (Cel)
- NOTCH2NLR: implicated via orthology, IEA based on N (Dme)
- MIR195: marker via orthology, IEA based on Mir195 (Rno)
- CYP2E1 (cytochrome P450 family 2 subfamily E member 1): marker via orthology, IEA based on Cyp2e1 (Rno) | marker, IEP PMID:29404485
- MAP3K6: implicated via orthology, IEA based on nsy-1 (Cel)
- SMARCD1: implicated via orthology, IEA based on ham-3 (Cel), swsn-2.2 (Cel)
- APP: marker via orthology, IEA based on App (Rno)
- CYP46A1 (cytochrome P450 family 46 subfamily A member 1): marker via orthology, IEA based on Cyp46a1 (Rno)
- NAPEPLD: marker via orthology, IEA based on Napepld (Rno)
- KDM3A: implicated via orthology, IEA based on Kdm3 (Dme)
- HOMER3: implicated via orthology, IEA based on homer (Dme)
- IGF2: marker, IEP PMID:30277635
- REST (RE1 silencing transcription factor): marker, IEP PMID:37402853
- CHRNB2: implicated via orthology, IEA based on unc-63 (Cel)
- GAD1: implicated via orthology, IEA based on unc-25 (Cel)
- RBFOX1: implicated, IAGP PMID:33329073
- DSTN (destrin, actin depolymerizing factor): implicated via orthology, IEA based on tsr (Dme)
- SMARCC2: implicated via orthology, IEA based on swsn-1 (Cel)
- MGLL: marker via orthology, IEA based on Mgll (Rno)
- ACSS2: implicated via orthology, IEA based on AcCoAS (Dme)
- GRK4 (G protein-coupled receptor kinase 4): implicated via orthology, IEA based on Gprk2 (Dme)
- ANGPT4: implicated via orthology, IEA based on sca (Dme)
- RASA1: implicated via orthology, IEA based on vap (Dme)
- GPR52: implicated via orthology, IEA based on DopEcR (Dme)
- NTRK2: marker via orthology, IEA based on Ntrk2 (Rno)
- DRD5: implicated via orthology, IEA based on Dop1R1 (Dme)
- DAGLA: marker via orthology, IEA based on Dagla (Rno)
- GABBR2 (gamma-aminobutyric acid type B receptor subunit 2): implicated, IAGP PMID:28118741
- CAT: marker via orthology, IEA based on Cat (Rno)
- SOX2: marker via orthology, IEA based on Sox2 (Rno)
- MB: marker, IEP PMID:3766421
- MMP9: marker via orthology, IEA based on Mmp9 (Rno)
- MLXIPL: implicated via orthology, IEA based on Mondo (Dme)
- PRLHR: implicated via orthology, IEA based on npr-1 (Cel)
- EGFR: implicated via orthology, IEA based on Egfr (Dme)
- MIR191: marker via orthology, IEA based on Mir191 (Rno)
- CRHBP: implicated, IAGP PMID:18974851; IAGP PMID:21039637; IGI PMID:21810631; 4 more
- ST6GAL1: marker, IEP PMID:17697868
- RYR2: implicated via orthology, IEA based on RyR (Dme)
- EP300: implicated via orthology, IEA based on nej (Dme) | marker via orthology, IEA based on Ep300 (Rno)
- SMARCE1 (SWI/SNF related BAF chromatin remodeling complex subunit E1): implicated via orthology, IEA based on swsn-3 (Cel)
- EPS8L2: implicated via orthology, IEA based on aru (Dme)
- PIK3CD: implicated via orthology, IEA based on Pi3K92E (Dme)
- RIOX1: implicated via orthology, IEA based on NO66 (Dme)
- PRKACA: implicated via orthology, IEA based on Pka-C1 (Dme)
- CLOCK: implicated, IAGP PMID:20554694
- CIZ1: implicated via orthology, IEA based on Pep (Dme)
- SELL: marker, IEP PMID:7573774
- MAP4K2: implicated via orthology, IEA based on hppy (Dme)
- TLR8: marker, IEP PMID:34415075
- SMARCC1: implicated via orthology, IEA based on swsn-1 (Cel)
- MCM5: marker via orthology, IEA based on Mcm5 (Rno)
- NPY: implicated via orthology, IEA based on Npy (Rno) | implicated, IAGP PMID:12215082
- DPF1: implicated via orthology, IEA based on dpff-1 (Cel)
- RAC3 (Rac family small GTPase 3): implicated via orthology, IEA based on Rac1 (Dme)
- CHRNB3: implicated via orthology, IEA based on unc-63 (Cel)
- NGF: marker via orthology, IEA based on Ngf (Rno) | marker, IEP PMID:25623403
- HNF4A: implicated via orthology, IEA based on nhr-49 (Cel)
- PCSK2: implicated via orthology, IEA based on egl-3 (Cel)
- PRKCB: implicated via orthology, IEA based on Pkc53E (Dme), inaC (Dme)
- CYP27B1: marker, IEP PMID:27795667
- ACTL6B: implicated via orthology, IEA based on swsn-6 (Cel)
- MLXIP (MLX interacting protein): implicated via orthology, IEA based on Mondo (Dme)
- CHRNA5 (cholinergic receptor nicotinic alpha 5 subunit): implicated via orthology, IEA based on unc-63 (Cel)
- PDPK1: implicated via orthology, IEA based on Pdk1 (Dme)
- TPH1 (tryptophan hydroxylase 1): implicated via orthology, IEA based on tph-1 (Cel) | implicated, IAGP PMID:15654285
- FOS: marker via orthology, IEA based on Fos (Rno)
- RSU1: implicated via orthology, IEA based on ics (Dme)
- MAP3K15: implicated via orthology, IEA based on nsy-1 (Cel)
- FAAH: implicated via orthology, IEA based on Faah (Rno)
- DDX5: implicated via orthology, IEA based on Rm62 (Dme)
- CAMK4: marker via orthology, IEA based on Camk4 (Rno)
- KDM4B: implicated via orthology, IEA based on Kdm4B (Dme)
- UNC13B (unc-13 homolog B): implicated via orthology, IEA based on unc-13 (Dme)
- EPS8: implicated via orthology, IEA based on aru (Dme)
- EPS8L1: implicated via orthology, IEA based on aru (Dme)
- CHRNA1: implicated via orthology, IEA based on unc-63 (Cel)
- GSTO1: implicated via orthology, IEA based on GstO1 (Dme)
- FOSB: marker via orthology, IEA based on Fosb (Rno)
- MAP4K5: implicated via orthology, IEA based on hppy (Dme)
- KCNMA1: implicated via orthology, IEA based on slo (Dme), slo-1 (Cel)
- NPY2R: implicated via orthology, IEA based on Npy2r (Rno)
- KDM5B: implicated via orthology, IEA based on Kdm5 (Dme)
- WDPCP: implicated via orthology, IEA based on frtz (Dme)
- GAD2: implicated via orthology, IEA based on unc-25 (Cel)
- AGER: marker, IEP PMID:23867237 | marker via orthology, IEA based on Ager (Rno)
- RAB3C (RAB3C, member RAS oncogene family): implicated via orthology, IEA based on rab-3 (Cel)
- HOMER1: implicated via orthology, IEA based on homer (Dme)
- TLR7: marker, IEP PMID:34415075
- RAC1: implicated via orthology, IEA based on Rac1 (Dme)
- MIR206: marker via orthology, IEA based on Mir206 (Rno)
- MAP3K5: implicated via orthology, IEA based on nsy-1 (Cel)
- SREBF2 (sterol regulatory element binding transcription factor 2): marker via orthology, IEA based on Srebf2 (Rno) | implicated via orthology, IEA based on sbp-1 (Cel)
- RYR3: implicated via orthology, IEA based on RyR (Dme)
- TLR4: marker, IEP PMID:26208141; IEP PMID:27256567; IEP PMID:34415075; 1 more | marker via orthology, IEA based on Tlr4 (Rno)
- SRRM2: implicated via orthology, IEA based on Srrm234 (Dme)
- FADS2B: implicated via orthology, IEA based on fat-3 (Cel), fat-4 (Cel)
- FMR1: marker via orthology, IEA based on Fmr1 (Rno)
- CLIC2: implicated via orthology, IEA based on exc-4 (Cel), exl-1 (Cel)
- GABRA2: implicated, IAGP PMID:15024690
- CHRM5: marker via orthology, IEA based on Chrm5 (Rno)
- HCRT: implicated via orthology, IEA based on Hcrt (Rno)
- COMT (catechol-O-methyltransferase): implicated, IAGP PMID:10395222; IGI PMID:32889058
- NRG1: implicated, IAGP PMID:27353026
- RAB3D (RAB3D, member RAS oncogene family): implicated via orthology, IEA based on rab-3 (Cel)
- RHBDL3: implicated via orthology, IEA based on rho (Dme)
- RBPJ: implicated via orthology, IEA based on Su(H) (Dme)
- OXT: marker, IEP PMID:28787642
- TGFB1: marker via orthology, IEA based on Tgfb1 (Rno)
- ALYREF: implicated via orthology, IEA based on Ref1 (Dme)
- PHF10: implicated via orthology, IEA based on phf-10 (Cel)
- NPY1R: marker via orthology, IEA based on Npy1r (Rno) | implicated via orthology, IEA based on NPFR (Dme)
- GFI1B: implicated via orthology, IEA based on pag-3 (Cel)
- ARL6IP5: implicated via orthology, IEA based on Jwa (Dme)
- CTBP2 (C-terminal binding protein 2): implicated via orthology, IEA based on ctbp-1 (Cel)
- MIR30A: marker via orthology, IEA based on Mir30a (Rno)
- KDM4A: implicated via orthology, IEA based on Kdm4B (Dme)
- AVP: marker via orthology, IEA based on Avp (Rno)
- SSH1: implicated via orthology, IEA based on ssh (Dme)
- FGF2: implicated via orthology, IEA based on Fgf2 (Rno)
- PSD4: implicated via orthology, IEA based on Efa6 (Dme)
- SOD1: marker via orthology, IEA based on Sod1 (Rno)
- PBRM1: implicated via orthology, IEA based on pbrm-1 (Cel)
- CREM: implicated via orthology, IEA based on CrebB (Dme)
- ATF1: implicated via orthology, IEA based on CrebB (Dme)
- GRK5: implicated via orthology, IEA based on Gprk2 (Dme)
- GRM5: implicated, IDA PMID:29317611 | marker via orthology, IEA based on Grm5 (Rno) | implicated via orthology, IEA based on Grm5 (Rno)
- STXBP1: implicated via orthology, IEA based on unc-18 (Cel)
- MC4R: implicated via orthology, IEA based on Mc4r (Rno)
- MKI67: marker via orthology, IEA based on Mki67 (Rno)
- HMGB1: marker via orthology, IEA based on Hmgb1 (Rno) | marker, IEP PMID:23867237
- KDM4E: implicated via orthology, IEA based on Kdm4B (Dme)
- ARID1B: implicated via orthology, IEA based on let-526 (Cel)
- CDC5L: implicated via orthology, IEA based on Cdc5 (Dme)
- PDYN: marker via orthology, IEA based on Pdyn (Rno) | implicated, IAGP PMID:29925858; IAGP PMID:18923396
- FADS2: implicated via orthology, IEA based on fat-3 (Cel), fat-4 (Cel)
- GSTO2: implicated via orthology, IEA based on GstO1 (Dme)
- NOTCH3 (notch receptor 3): implicated via orthology, IEA based on N (Dme)
- HTR3B: implicated, IAGP PMID:20838391
- MAPK3: marker via orthology, IEA based on Mapk3 (Rno)
- ADRA1A: implicated via orthology, IEA based on dop-4 (Cel)
- RPL18A: marker via orthology, IEA based on Rpl18a (Rno)

Shown not to apply (6):
- CRHBP : not implicated, IAGP PMID:21039637
- OPRM1 : not implicated, IAGP PMID:26042510; IAGP PMID:9399694
- PDYN : not implicated, IAGP PMID:36099111; IAGP PMID:37177778
- OPRK1 : not implicated, IAGP PMID:37177778
- HTR1B : not implicated, IAGP PMID:11496363
- DBH : not implicated, IAGP PMID:16133787

Identifier: DOID:1574
Synonyms: alcohol abuse; chronic alcoholic intoxication; ethanol abuse
Parent terms: is a substance abuse; is a Alcohol-Related Disorders
